# H3K27ac astrocyte hg19

Organism: Homo sapiens
Source: Enrichr library ENCODE Histone Modifications 2015
Set type: genes marked by a histone modification in a cell type, from ChIP-seq
Resource: http://genome.ucsc.edu/ENCODE/downloads.html

Genes (2000):
AAR2, ABCA5, ABCB10, ABCB7, ABCB8, ABCC5, ABCD1, ABCF2, ABCF3, ABHD13, ABHD18, ABTB1, ACAD11, ACOT13, ACOT8, ACOX1, ACOX3, ACP2, ACTBL2, ACTG1, ACTR5, ACVR1, ACVR2B, ADAM17, ADAMTS10,
ADAT2, ADGRF4, ADIPOR2, AFDN, AFG3L2, AGBL3, AGK, AGO3, AGTR1, AHCTF1, AHCYL2, AHDC1, AHSA1, AIDA, AIFM1, AIMP2, AIP, AK1, AK7, AKAP11, AKAP7, AKIRIN1, AKIRIN2-AS1, ALAS1, ALDH4A1,
ALG8, ALKBH4, ALOXE3, AMACR, AMDHD2, AMPD2, ANAPC1, ANAPC7, ANKHD1, ANKHD1-EIF4EBP3, ANKRA2, ANKRD16, ANKRD27, ANKRD53, ANKZF1, ANXA11, AOPEP, AP1AR, AP3B1, AP3M1, AP3S1, AP5B1, AP5M1, AP5S1, AP5Z1,
APAF1, APBB1, APEH, APEX2, APLP2, APMAP, APPL1, APTX, AQP11, AREL1, ARFIP1, ARFIP2, ARHGAP10, ARHGAP12, ARHGEF17, ARHGEF28, ARHGEF37, ARL15, ARL2, ARL2-SNX15, ARL2BP, ARL5B, ARL6, ARL6IP6, ARMC3,
ARMC6, ARMCX2, ARRB2, ARSK, ARSL, ASAH2B, ASAP1, ASB3, ASB8, ASCC2, ASH2L, ASPHD1, ASTE1, ASXL2, ATG10, ATG12, ATG13, ATG14, ATG2A, ATG2B, ATG3, ATG4C, ATP10D, ATP11C, ATP13A1,
ATP1A1-AS1, ATP23, ATP2C1, ATP5F1D, ATP5MK, ATP5PD, ATP6AP2, ATP6V1C1, ATP6V1E1, ATP7A, ATP9B, ATRIP, ATRN, AUTS2, B9D1, B9D2, BBLN, BBS2, BBS5, BBS9, BCAS2, BCAT2, BCCIP, BCKDHA, BCL11A,
BCO2, BDNF-AS, BEND6, BLM, BLOC1S3, BLTP3A, BMPER, BMPR1B, BORCS8, BORCS8-MEF2B, BPHL, BRCA1, BRD10, BRMS1, BROX, BRPF1, BRWD1, BSCL2, BSDC1, BTD, BTN2A1, BTN2A3P, BTN3A1, BTN3A3, BUB1,
BZW1, C10orf90, C11ORF48, C14orf93, C15orf40, C16orf46, C17orf58, C18ORF21, C1GALT1C1, C1orf52, C1orf74, C20orf141, C21orf91, C22orf23, C2CD2L, C2orf68, C4orf36, C6orf52, C9orf78, CABCOCO1, CACFD1, CACTIN-AS1, CALM3, CAMKMT, CAMLG,
CANT1, CAPG, CAPZA1, CARD10, CASC3, CASK, CASKIN2, CASP4, CASP8AP2, CAT, CAVIN2, CAVIN3, CBFA2T2, CBL, CBY1, CCDC102A, CCDC110, CCDC13, CCDC134, CCDC138, CCDC15, CCDC157, CCDC167, CCDC174, CCDC180,
CCDC198, CCDC34, CCDC43, CCDC82, CCDC86, CCDC87, CCDC89, CCN4, CCNF, CCNG1, CCNT2, CCNYL1, CCRL2, CCS, CCT6A2P, CD109, CD68, CD99P1, CDAN1, CDC14B, CDC20, CDC26, CDC27, CDCA5, CDCA7,
CDCA7L, CDH10, CDIPT, CDK11A, CDK11B, CDK16, CDK5RAP2, CDKL3, CDKN2AIP, CDKN2B-AS1, CDO1, CDPF1, CEBPZ, CEMP1, CENPA, CENPBD1P, CENPH, CENPP, CENPQ, CEP104, CEP135, CEP290, CEP41, CEP70, CEP83,
CERS5, CETN3, CFAP119, CFAP206, CFAP20DC, CFAP251, CFAP299, CFAP68, CFAP97, CFH, CGAS, CHAC2, CHAMP1, CHCHD1, CHCHD5, CHD3, CHLSN, CHMP6, CIAO1, CIMAP1C, CIMIP5, CIMIP6, CINP, CIP2A, CIT,
CKAP2, CKLF, CKLF-CMTM1, CLASP1, CLCN7, CLN5, CLNS1A, CLOCK, CLP1, CLPP, CMC4, CMSS1, CNKSR3, CNOT10, CNOT11, CNOT6L, COA1, COA4, COA6, COG1, COMMD8, COPB1, COPB2, COPE, COPG2,
COPS2, COPS7B, COQ2, COQ8B, COX11, COX5B, COX7A2, CPAP, CPE, CPSF2, CPSF7, CREBL2, CRIPT, CRISPLD1, CS, CSNK2A1, CSTF1, CSTF2T, CTAGE1, CTDNEP1, CTDP1, CTDSP1, CTR9, CTSC, CTTNBP2,
CUEDC1, CUTC, CWC15, CWC22, CWC25, CWF19L2, CYB561A3, CYB561D2, CYP4V2, CYRIB, CYTOR, DAAM2, DAB2IP, DCAF15, DCAF17, DCLK1, DCN, DCPH1, DCXR, DDOST, DDX10, DDX19A, DDX23, DDX42, DDX50,
DDX55, DDX59, DELE1, DEMA1, DENND11, DENND1B, DENND2C, DESI1, DFFB, DGLUCY, DHRS1, DHX29, DHX35, DHX38, DHX57, DHX8, DIDO1, DIRAS3, DIS3L, DMAC2L, DMRTA1, DMXL1, DNAAF9, DNAH7, DNAI3,
DNAJA1, DNAJC17, DNAJC18, DNAJC27, DNAJC27-AS1, DNAJC28, DNAL1, DNASE2, DNTTIP2, DOLK, DOLPP1, DPCD, DPH3, DPH5, DPH7, DPM1, DPY19L4, DPY30, DRAM1, DRAM2, DRP2, DSCC1, DTL, DTX3L, DTYMK,
DUSP22, DUT, DYM, DYNLRB2, ECD, ECE1, ECM2, ECSIT, EDEM2, EDEM3, EDRF1, EEF1AKMT2, EEF1B2, EEF1G, EFCAB6, EFCAB7, EFEMP2, EFHD1, EGFEM1P, EGLN2, EHHADH, EID3, EIF1AY, EIF2AK4, EIF2B1,
EIF2B2, EIF2S3, EIF3B, EIF3F, EIF3L, EIF4ENIF1, EIPR1, ELAC2, ELL3, ELMOD3, ELOVL1, ELP4, EMC4, EMC7, EMC9, EME1, EMILIN1, EML1, EMP2, EMSY, EMX2, ENPP1, ENTPD3-AS1, ENTPD6, ENTR1,
ENTREP3, EP300, EPHB4, EPM2A, EPS15L1, ERAL1, ERBB2, ERCC3, ERCC4, ERCC6, ERG28, ERH, ERI3, ERICH1, ERICH6, ERLEC1, ERN1, ERP44, ESR2, ETNK2, EXO1, EXO5, EXOC3-AS1, EXOC5, EXOSC1,
EXOSC2, EXOSC9, FABP7, FADS2, FAF2, FAM110A, FAM111A, FAM114A2, FAM117B, FAM13B, FAM149B1, FAM151B, FAM161B, FAM174A, FAM174C, FAM185A, FAM216A, FAM229B, FAM86C2P, FAM86EP, FAM8A1, FAM91A1, FAN1, FANCA, FANCD2,
FAP, FARSB, FBXL18, FBXL20, FBXL3, FBXO17, FBXO4, FBXO48, FBXW9, FCF1, FCHSD1, FEN1, FGF13, FGGY, FHOD3, FKBP8, FLACC1, FLAD1, FLJ34208, FLVCR1, FLVCR2, FMC1, FMN1, FMO4, FPGT,
FPGT-TNNI3K, FRAT1, FRG1BP, FSAF1, FUBP3, FUT2BP, FZD1, G6PD, GAA, GAB1, GABARAPL2, GABPB2, GALM, GALNT10, GALNT6, GAN, GAREM1, GARIN5A, GART, GATC, GATD3, GBP2, GCLC, GCLM, GDAP2,
GDPGP1, GEMIN4, GET3, GET4, GFM2, GFOD2, GFUS, GGCT, GGCX, GGH, GGPS1, GID4, GINM1, GLCE, GLI4, GLMN, GLOD4, GMPPB, GMPR2, GNAQ, GNB1L, GNPAT, GNPNAT1, GNPTG, GOLGA2,
GOLGA8B, GOLM2, GOLPH3L, GPAA1, GPALPP1, GPAM, GPATCH2, GPATCH4, GPER1, GPR3, GPR63, GPRASP3, GRHPR, GRIPAP1, GRPEL1, GSK3B, GSTCD, GTF2F1, GTF2H3, GTF3C5, GTPBP10, GTSE1, GTSE1-DT, GUCD1, GUSB,
GYS1, H2AC14, H2AC20, H2AC6, H2BC11, H4C8, H6PD, HACD1, HASPIN, HAX1, HBP1, HCFC2, HDAC1, HDHD2, HECTD4, HELB, HELLS, HELZ, HERC1, HERC3, HEXIM2, HIGD2A, HILPDA, HINFP, HINT2,
HMGB3, HMGCS1, HNRNPA1L2, HNRNPA3, HNRNPUL2, HNRNPUL2-BSCL2, HOMER1, HORMAD2, HPS4, HRH1, HS1BP3, HS2ST1, HSD17B11, HSD17B7P2, HSD52, HSDL2, HSP90B1, HSPA13, HSPA14, HSPA4, HSPA5, HSPA6, HSPE1, HSPE1-MOB4, HYAL3,
HYCC2, HYKK, IBTK, IDH1, IDH3G, IDUA, IFIT1, IFIT2, IFT172, IFT22, IFT52, IFT56, IK, IKBIP, IKBKG, IL11RA, IL12A, IL13RA2, IL31RA, IL6ST, ILF2, ING2, ING4, INKA1, INKA2,
INO80, INPP4A, INTS12, INTS13, INTS14, INTS15, INTS3, INTS4, INTS7, INVS, IPMK, IPO11, IPO13, IPPK, IQCC, IQUB, IRAK1BP1, IRAK4, IRF1, IRS2, IRX3, ISCA1, ISG15, ISOC1, IST1,
ITGB1BP1, ITGB1BP2, ITGB8, ITPK1, ITSN2, IZUMO1, JAK2, JAZF1-AS1, JMJD4, JMJD6, JRKL, JUNB, KAT2B, KAT7, KBTBD3, KBTBD4, KBTBD6, KBTBD7, KCNAB2, KCNJ2-AS1, KCNN4, KCNQ1OT1, KCTD10, KCTD13, KCTD7,
KCTD8, KDM3B, KDM4D, KHDC4, KHSRP, KIAA0825, KIAA1586, KICS2, KIF13A, KIF18B, KIF1C, KIF22, KIF24, KIF4A, KIF6, KIF9, KLC4, KLF11, KLF2, KLHDC1, KLHDC3, KLHDC4, KLHDC8B, KLHL18, KLHL28,
KLHL4, KMT5B, KPNA4, KPTN, KRI1, KRT34, KSR1, KYAT3, LACC1, LAMA2, LAMB2, LAMC2, LAMTOR2, LARS1, LASP1, LCLAT1, LDAF1, LDOC1, LENG9, LEPROTL1, LETMD1, LHFPL2, LIG1, LIG4, LIMA1,
LIN52, LIN7C, LINC00161, LINC00670, LINC01587, LINC01816, LINC02872, LINC02875, LINC02901, LINS1, LITAF, LMNTD1, LOC100127983, LOC100129196, LOC100129213, LOC100130855, LOC100132352, LOC100133957, LOC100134713, LOC100271702, LOC100272217, LOC100286938, LOC100287177, LOC100288974, LOC100289178,
LOC100289511, LOC100499484, LOC100505549, LOC100505648, LOC100505666, LOC100505681, LOC100505687, LOC100505738, LOC100505826, LOC100506012, LOC100506368, LOC100506385, LOC100506451, LOC100506686, LOC100506714, LOC100506757, LOC100506844, LOC100506895, LOC100506994, LOC100507127, LOC100507250, LOC100507462, LOC100507634, LOC100653515, LOC144486,
LOC148413, LOC158572, LOC202781, LOC253039, LOC255512, LOC283335, LOC284385, LOC284751, LOC285540, LOC339290, LOC339803, LOC344595, LOC387723, LOC400752, LOC440028, LOC440288, LOC440600, LOC441242, LOC595101, LOC642852, LOC643650, LOC643733, LOC644714, LOC645513, LOC646762,
LOC646851, LOC647323, LOC648987, LOC728024, LOC728084, LOC729506, LOC730101, LOC91450, LOC96610, LOXL3, LPAR1, LPCAT1, LPGAT1, LRBA, LRPPRC, LRRC20, LRRC34, LRRC49, LRRC58, LRRC73, LRRC8B, LRRCC1, LRRIQ3, LRRN4CL, LRWD1,
LTN1, LYRM2, LYRM4, LYRM7, LYSET, LYST, LZTR1, MACO1, MAD2L1, MADD, MAK16, MAN1A1, MANEA, MANF, MAP2K7, MAP3K6, MAP3K7CL, MAPKBP1, MARCHF1, MAU2, MBTPS1, MCAT, MCCC1, MCCC2, MCEE,
MCM8, MCMDC2, MCOLN1, MCRS1, MDGA1, MDK, MDM4, MDP1, MEAF6, MECR, MED16, MED28, MED30, MED7, MEIS2, METTL1, METTL18, METTL25, MEX3A, MFAP3, MFAP5, MFN1, MFSD1, MFSD11, MGST2,
MIA3, MIB1, MIB2, MIGA1, MIGA2, MINDY3, MIPOL1, MIR155, MIR199A1, MIR199A2, MIR199B, MIR2682, MIR3184, MIR3652, MIR3654, MIR3655, MIR3676, MIR3936HG, MIR4295, MIR4453HG, MIR4466, MIR4523, MIR4683, MIR4707, MIR4748,
MIR4799, MIR548AD, MIR564, MIR636, MIRLET7I, MIS18A, MLC1, MLEC, MLF1, MLKL, MME, MMP7, MMS19, MMS22L, MMUT, MOAP1, MOB3A, MOCOS, MOCS2, MON1A, MOSPD2, MPHOSPH10, MPHOSPH6, MPI, MPP1,
MPST, MPZL3, MRE11, MRM2, MRM3, MRPL11, MRPL12, MRPL16, MRPL20, MRPL24, MRPL27, MRPL32, MRPL39, MRPL43, MRPL47, MRPL50, MRPL55, MRPL58, MRPL9, MRPS14, MRPS15, MRPS18A, MRPS2, MRPS21, MRPS27,
MRPS9, MRTO4, MSANTD4, MSH6, MSX2, MT1X, MTCP1, MTERF1, MTF1, MTFR1, MTFR2, MTG2, MTHFD2L, MTHFSD, MTIF2, MTOR, MTREX, MTRF1, MVD, MXD3, MYB, MYBBP1A, MYBL1, MYCBPAP, MYLK,
MYNN, MYO1E, MYO6, MYO9A, MZT1, NAA35, NAA50, NAA60, NAGPA, NANP, NAP1L3, NAPG, NARF, NAT10, NAT9, NBAS, NBPF1, NBPF3, NBR2, NCAPH, NCOR2, NCR3LG1, NDOR1, NDUFA13, NDUFA2,
NDUFA3, NDUFA7, NDUFA9, NDUFAF1, NDUFAF5, NDUFAF7, NDUFAF8, NDUFB3, NDUFB4, NDUFS1, NDUFS3, NDUFS7, NDUFV3, NECAP1, NEIL3, NEK1, NEK11, NEK7, NEMP1, NFATC2, NFIA, NFYA, NGLY1, NHLRC2, NICN1,
NIF3L1, NIPA1, NIPSNAP1, NIPSNAP3B, NKAPP1, NLN, NLRX1, NMB, NME1, NMI, NMNAT1, NMT1, NOC4L, NOL8, NOP14-AS1, NOP53, NOVA1, NPAS3, NPAT, NPHP1, NPM3, NR1H2, NSA2, NSDHL, NSL1,
NSMCE1, NSMCE2, NSUN3, NT5C3A, NT5DC3, NUBPL, NUCB2, NUDT1, NUDT16, NUDT16L1, NUDT18, NUDT22, NUDT8, NUF2, NUFIP1, NUP107, NUP133, NUP155, NUP188, NUP214, NUP88, NUP93, NVL, NXT1, OCRL,
ODR4, OGFOD1, OGFR, OGFRL1, OGG1, OPTN, ORC1, ORC3, ORC6, ORMDL2, OSBPL1A, OSBPL7, OSCP1, OSGIN1, OST4, OTUB2, OTULIN, OXLD1, OXSM, P4HB, PABIR1, PACRGL, PACS2, PAF1, PAGR1,
PAK1IP1, PAK4, PALS2, PAM, PAM16, PAMR1, PAN2, PANK4, PAPSS2, PARK7, PARP10, PARP14, PATL1, PAXBP1, PBLD, PCBD2, PCDH10, PCDH17, PCDHGA10, PCNA-AS1, PCNT, PCSK5, PCSK7, PCYOX1, PCYT1A,
PDAP1, PDE3A, PDGFD, PDIK1L, PDK1, PDSS1, PDSS2, PELP1, PEMT, PET100, PEX1, PEX11B, PEX11G, PEX12, PEX13, PEX26, PEX3, PFKL, PGAM5, PGLS, PGM2L1, PHAF1, PHKB, PHOSPHO2, PHOSPHO2-KLHL23,
PIBF1, PICK1, PICSAR, PIGC, PIGF, PIGK, PIGP, PIGX, PIK3R2, PIKFYVE, PILRB, PIM3, PIN1, PIN4, PIR, PJA1, PKIA, PKMYT1, PKN3, PKP3, PLA2R1, PLAGL2, PLEC, PLEKHM3, PLEKHN1,
PLOD1, PLOD3, PLPBP, PLSCR3, PLSCR4, PLXDC2, PLXNA2, PMPCA, PMS2, PNKD, POC1A, POGLUT1, POLA2, POLD2, POLE4, POLH, POLL, POLQ, POLR1A, POLR1C, POLR1H, POLR2A, POLR2F, POLR2I, POLR2K,
POLR3C, POLR3F, POM121, POM121C, POMK, POMT1, POP4, POP7, PPCS, PPDPF, PPP1R9B, PPP2R3C, PPP2R5D, PPP3CA-DT, PPWD1, PRCC, PRCD, PRDM10, PRDM2, PRECSIT, PRELID1, PRELID3B, PREPL, PRH1-PRR4, PRKACB,
PRKAG1, PRKRIP1, PRMT2, PRMT5, PRORSD1P, PRPF31, PRPF4, PRR14, PRR7, PRRT1, PSENEN, PSIP1, PSMA2, PSMA3, PSMA3-AS1, PSMB3, PSMB4, PSMB6, PSMC3, PSMC3IP, PSMC4, PSMD13, PSMD5, PSME3, PSMG1,
PSTPIP2, PTCD2, PTCD3, PTDSS1, PTGER2, PTPDC1, PTPN23, PTRH1, PTRH2, PUDP, PUS7L, PYCR1, PYGO2, QARS, QNG1, QPCTL, QRSL1, QTRT2, R3HDM1, RAB11B, RAB27B, RAB40C, RAD17, RAD51, RAD51AP1,
RALBP1, RAN, RANBP10, RAP1GDS1, RAP2C, RAPGEF3, RARS2, RASA1, RBBP4, RBBP5, RBBP7, RBBP9, RBIS, RBKS, RBM34, RBM4, RBM42, RBM45, RBMX2, RBMXL1, RCBTB1, RCE1, RCOR1, RCOR3, RECQL,
RELA, RELB, RELCH, RETREG3, RETSAT, REV1, REV3L, REXO4, RFC2, RFK, RGS10, RHOBTB2, RHOQ, RHOT1, RIC1, RIGI, RILPL1, RILPL2, RIOK1, RMDN3, RMND5A, RNF139, RNF181, RNF19B, RNF20,
RNF213, RNF215, RNF220, RNF26, RNMT, RNPC3, RPAP2, RPAP3, RPE, RPL13, RPL28, RPL32P3, RPL37, RPL39, RPL39L, RPL7L1, RPLP0, RPP25L, RPPH1, RPS13, RPS2P32, RPUSD4, RRAGC, RRP15, RRP36,
RRP7BP, RSL1D1, RSPH4A, RSRC2, RSU1, RTKN2, RTL3, RTL8B, RTN3, RTTN, RUNX2, RUSF1, RWDD2B, RWDD3, RYBP, S100A3, S1PR1, SAMM50, SAP18, SAP30, SAP30L, SARS2, SASH1, SAYSD1, SCARNA13,
SCD, SCLY, SCNM1, SDSL, SEC16A, SEC23A, SEC24C, SECISBP2, SELENOI, SELENOW, SEMA4F, SEMA7A, SENP2, SEPTIN7P9, SERPINA6, SERTAD2, SESN2, SETD4, SETD6, SETDB1, SETDB2, SF3B2, SGF29, SGIP1, SGMS1,
SGO1, SGTA, SH2B1, SH3PXD2A, SIGMAR1, SIM2, SIRAL1, SIRT2, SIRT5, SIVA1, SKA3, SKIC8, SLBP, SLC10A7, SLC15A4, SLC22A4, SLC25A12, SLC25A16, SLC25A17, SLC25A25, SLC25A32, SLC25A46, SLC25A5-AS1, SLC27A1, SLC2A13,
SLC33A2, SLC35A2, SLC35A4, SLC35E1, SLC35E2B, SLC37A2, SLC38A10, SLC39A11, SLC41A1, SLC43A2, SLC43A3, SLC50A1, SLC60A2, SLC66A1, SLC66A2, SLC7A11, SLC7A5, SLC8B1, SLC9A6, SLC9A8, SLF1, SLF2, SLIRP-OT1, SLMO2-ATP5E, SLX4,
SMAD6, SMAP1, SMARCD1, SMARCE1, SMC3, SMDT1, SMIM11, SMIM13, SMIM15, SMIM20, SMIM26, SMIM5, SMNDC1, SMPD2, SNAPC1, SND1, SNF8, SNORA50C, SNORD114-15, SNORD26, SNORD5, SNORD54, SNORD58C, SNORD60, SNORD80,
SNORD81, SNRNP200, SNRNP48, SNX15, SNX16, SNX4, SOCS1, SOS1, SOS2, SOX12, SOX5, SP110, SP140L, SP2, SP4, SPAG8, SPATA13, SPATA2, SPATA24, SPATA2L, SPATA33, SPATA7, SPEF2, SPG21, SPIDR,
SPIN2B, SPIN3, SPNS1, SREBF2, SRGAP1, SRRD, SRRM1, SRRT, SRXN1, SSBP1, SSH2, ST3GAL3, ST7-OT4, ST7L, STAG3L2, STAG3L4, STARD3, STARD4, STARD9, STAT1, STAT3, STK16, STK25, STK26, STK36,
STK4, STRIP2, STRN, STRN4, STX12, STXBP4, STYX, SUCLA2, SUGP2, SUPT5H, SUV39H1, SUV39H2, SYF2, SYNCRIP, SYT1, SYT12, SYT14, SYVN1, TADA2A, TAF12, TAF15, TAF1A, TAF2, TAF3, TAF6,
TAF6L, TAF7, TAPBPL, TAPT1, TARBP1, TARS2, TATDN3, TBC1D13, TBC1D14, TBC1D2, TBC1D22A, TBC1D8B, TBC1D9, TBC1D9B, TBCE, TBL1XR1, TBL3, TCEAL1, TCP1, TDP1, TECPR1, TECPR2, TEFM, TELO2, TEX22,
TEX9, THAP12, THAP4, THAP7, THBS1, THEM4, THOC5, THOC7, THYN1, TICAM1, TIGAR, TIGD7, TIMM17A, TIMM22, TIMMDC1, TINF2, TLCD1, TLE3, TLR1, TLR3, TM4SF19, TM4SF19-DYNLT2B, TM9SF3, TMCO4, TMED2,
TMED4, TMED8, TMEM106A, TMEM106B, TMEM107, TMEM126A, TMEM131L, TMEM134, TMEM135, TMEM14A, TMEM164, TMEM167A, TMEM169, TMEM185B, TMEM192, TMEM200B, TMEM203, TMEM205, TMEM208, TMEM230, TMEM256, TMEM256-PLSCR3, TMEM267, TMEM39B, TMEM41B,
TMEM42, TMEM44, TMEM45A, TMEM53, TMEM62, TMEM67, TMEM87A, TMEM8B, TMEM9B, TMTC3, TMX2, TMX2-CTNND1, TNC, TNFAIP6, TNFAIP8, TNFRSF6B, TNFSF18, TOLLIP, TOMM70, TOP2B, TOPBP1, TOX4, TP53BP1, TP53I13, TP53INP1,
TPCN2, TRAK2, TRAP1, TRAPPC10, TRAPPC2, TRAPPC2B, TRAPPC6B, TRIAP1, TRIM35, TRIM38, TRIM4, TRIM45, TRIM5, TRIM9, TRIP4, TRMO, TRMT13, TRMT61A, TRO, TROAP, TRPC1, TRPC4AP, TRPM7, TRPT1, TSEN2,
TSEN34, TSLIG2, TSPYL2, TST, TTC14, TTC23L, TTC27, TTC28-AS1, TTC3, TTC7A, TTI2, TTLL1, TTLL5, TUBB4B, TUBE1, TUBG1, TUBGCP4, TUBGCP6, TUFM, TUSC2, TUT4, TWIST2, TWNK, TWSG1, TXNDC11,
TXNIP, TXNL4A, TYSND1, TYW2, TYW5, UBA6, UBA7, UBAC2-AS1, UBALD2, UBAP2, UBAP2L, UBE2D4, UBE2E2, UBE2J1, UBE2T, UBL5, UBR1, UBXN1, UBXN8, UCKL1, UEVLD, UFD1, UFM1, ULBP3, ULK4,
UNC45A, UNK, UPF3A, UPF3B, UQCR10, UQCRC2, URB1, URGCP, UROD, USE1, USF3, USP15, USP20, USP24, USP30, USP45, USP51, USPL1, UST, UTP15, UTP23, UTP25, UVRAG, VAT1L, VAV2,
VCF1, VCF2, VCPIP1, VCPKMT, VEZT, VIRMA, VMP1, VPS11, VPS13B, VPS26C, VPS33A, VPS50, VPS54, VRK3, VTA1, VTI1A, WASF1, WASHC2A, WASHC2EP, WASHC5, WBP11, WDFY3, WDPCP, WDR18, WDR3,
WDR31, WDR53, WDR54, WDR7, WDR70, WDR73, WDR75, WDR89, WDR91, WIPF2, WWC2, WWC2-AS2, XPC, XRCC2, XRCC4, YAE1, YAF2, YIF1B, YIPF2, YIPF3, YJU2, YRDC, YWHAH-AS1, ZBED5, ZBED8,
ZBED8L, ZBTB20, ZBTB3, ZBTB4, ZBTB45, ZBTB47, ZBTB48, ZBTB5, ZC3H12C, ZC3H18, ZC3H3, ZC3H8, ZC3HAV1, ZCCHC17, ZDHHC5, ZDHHC6, ZFAT, ZFP30, ZFP37, ZFP69B, ZFPL1, ZFYVE9, ZHX1-C8orf76, ZMYM1, ZMYM4,
ZNF10, ZNF132, ZNF133, ZNF14, ZNF142, ZNF143, ZNF174, ZNF18, ZNF180, ZNF182, ZNF230, ZNF248, ZNF266, ZNF271P, ZNF300, ZNF302, ZNF32, ZNF322, ZNF324B, ZNF331, ZNF333, ZNF346, ZNF354C, ZNF358, ZNF365,
ZNF382, ZNF391, ZNF397, ZNF417, ZNF420, ZNF426, ZNF43, ZNF432, ZNF445, ZNF451, ZNF461, ZNF470, ZNF484, ZNF501, ZNF527, ZNF528, ZNF529, ZNF540, ZNF543, ZNF544, ZNF547, ZNF559-ZNF177, ZNF565, ZNF566, ZNF57,
ZNF571, ZNF573, ZNF574, ZNF576, ZNF582, ZNF584, ZNF592, ZNF594, ZNF614, ZNF615, ZNF619, ZNF641, ZNF652, ZNF667, ZNF677, ZNF684, ZNF691, ZNF692, ZNF70, ZNF740, ZNF747, ZNF749, ZNF75A, ZNF764, ZNF773,
ZNF780A, ZNF780B, ZNF783, ZNF784, ZNF789, ZNF8, ZNF804A, ZNF81, ZNF813, ZNF821, ZNF83, ZNF837, ZNF846, ZNG1C, ZNG1E, ZPR1, ZSCAN12, ZSCAN16, ZSCAN2, ZSCAN21, ZSCAN25, ZSCAN30, ZSWIM7, ZWINT, ZXDB
